# piP-body (GO:0071547)

Organism: Homo sapiens
Source: miEAA, GO Annotations indirect mature

microRNAs (36):
hsa-miR-6751-3p hsa-miR-657 hsa-miR-744-5p hsa-miR-3924 hsa-miR-4464 hsa-miR-5087 hsa-miR-7107-5p hsa-miR-887-3p hsa-miR-4666a-5p hsa-miR-6873-5p hsa-miR-4485-3p hsa-miR-4652-5p hsa-miR-1227-3p hsa-miR-1234-3p hsa-miR-3665 hsa-miR-4748 hsa-miR-1199-5p hsa-miR-6823-3p hsa-miR-3529-5p hsa-miR-423-5p hsa-miR-4293 hsa-miR-4740-5p hsa-miR-19b-3p hsa-miR-6857-3p hsa-miR-4650-3p
hsa-miR-335-5p hsa-miR-8052 hsa-miR-5580-3p hsa-miR-379-5p hsa-miR-4451 hsa-miR-5003-5p hsa-miR-124-3p hsa-miR-2114-3p hsa-miR-8068 hsa-miR-3199 hsa-miR-455-5p
